# PMC7880901-NIHMS1649581-supplement-2.xlsx-DESeq V7 1 And 3 Vs Ctrl 1To2 f-Table S1 List Of AR-V7-regulated Genes AR

Organism: Homo sapiens
Source: Enrichr library Rummagene transcription factors
Set type: gene sets mined from supplementary tables of open-access papers
Resource: https://rummagene.com/

Genes (164):
SLC38A4, HTT, SESN1, C8orf44-SGK3, STK39, COL5A2, CROT, EDA, UNC5B, PCDH11X, KLK4, KRT6B, HPGD, TENM1, NUCLEOLIN, CHRNA2, APOD, PIK3R1, RPN1, MYBPC1, TMEFF2, TMCC3, SLC45A3, PMEPA1, BTG1,
ZNG1C, TUBA3C, FAM43A, FMN1, TUBA3D, NNT, ERRFI1, TIPARP, ZNG1F, GRIK1, UGT2B28, ACSL3, TRIM49B, KRT6A, UGT2B10, EFNB2, ZNG1A, RAB21, LDHA, MAN1A1, FAM174B, ADGRG6, TRIM49D2, ELL2, NBN,
SEMA3C, UGT2B4, TRIM64B, UGT2B7, NUCB2, RFX6, ELOVL5, TRIM49C, FASN, VMP1, STXBP5L, FDFT1, HMGCS1, FADS2, TRIM51, ANLN, IGF1R, GLUD2, SYT4, LPAR3, ORC5, OSBPL8, HOPX, ORM2, SLC26A3,
GNAI1, GNMT, MAST4, PLPP1, TRIM77, TRIM43B, ZNG1B, SOCS2, GUCY1A1, PFKFB2, DIAPH1, SSR3, TRIM36, CUL4B, SGK3, DHRS13, TRIM51G, UGT2B15, MAF, SORD, PTGER4, TMPRSS2, F2RL1, PRC1, HSPA1B,
AKAP12, LAT2, HSD17B4, PCDH11Y, SLC2A12, TRIM43, TRIM49D1, TACC2, MAFB, ZNG1E, UGT2B17, ABCC4, RTN4, SLC25A33, PRR15L, KCNMA1, DBI, MBOAT2, VPS26A, BMPR1B, TMEM144, SPOCK1, INKA2, RIMS1, TTBK2,
NKX3-1, ATAD2, FKBP5, FADS1, B2M, CAPN2, CENPN, ADAM7, TPM1, USP43, HES6, ACACA, GLUD1, KRT6C, KLK1, GCLC, RHOB, PLK1, HOMER2, CYRIA, UGT2B11, ORM1, TRIM49, USP9Y, MOGAT2,
SACS, RHOU, TRIM64C, GRIN3A, LIFR, CLGN, BIRC3, TNFRSF19, SLC41A1, CALD1, MUC19, OPRK1, CDH2, TRIM64

Study: PMC7880901
